# GOMF_PROTEIN_COMPLEX_SCAFFOLD_ACTIVITY

Organism: Mus musculus
Source: MSigDB 2026.2.Mm, GO molecular function

protein complex scaffold activity

Members (24):
Akap13, Ccdc6, Chic2, Cul1, Cul2, Cul3, Cul4a, Cul4b, Cul5, Cul7, Ddb1, Dusp19, Iqgap1, Ksr1, Ksr2, Map2k1, Map2k2, Mapk8ip1, Mapk8ip2, Mapk8ip3, Pxn, Sh3rf1, Skp1, Spag9

Exact source: GO:0140378
